Gene set: PMC8524881-12935 2021 2249 MOESM1 ESM.xlsx-Down Pathway2Protein-Gene Name
Species: Homo sapiens
Database: Enrichr library Rummagene signatures
Study: PMC8524881
Set type: gene sets mined from supplementary tables of open-access papers
Resource: https://rummagene.com/

Labelled down (47):
TPI1, TMSB4X, CFL1, TALDO1, PGK1, TPM2, GSTO1, ALDOA, PRDX6, PPBP, ACTN1, PF4, GP5, NME1-NME2, ITGB3, CALM3, PF4V1, FERMT3, ACTG2, NME2P1, PKM, FLNA, NME2, ARHGDIA, MDH1,
GAPDH, ARHGDIB, YWHAH, PDIA3, SOD1, PNP, VCL, SFN, MSN, TPM3, TUBA4A, TPM4, ENO1, HSPA8, DNAH8, ACTR2, PARVB, P4HB, LUM, ACTB, LDHA, CAPZB
